Organism: Schizosaccharomyces pombe
Source: Gene Ontology annotations
Aspect: molecular function
Evidence codes: IBA biological aspect of ancestor; IDA direct assay; IEA electronic annotation

Genes annotated directly (1):
- met6: enables, IDA (part of 'de novo' L-methionine biosynthetic process) PMID:16216079; IEA; IBA

GO term: homoserine O-acetyltransferase activity
Catalysis of the reaction: L-homoserine + acetyl-CoA = O-acetyl-L-homoserine + CoA.
Identifier: GO:0004414
Parent terms: is a O-acetyltransferase activity
